Organism: Rattus norvegicus
Source: Gene Ontology annotations
Aspect: biological process
Evidence codes: IDA direct assay; IEA electronic annotation; ISO sequence orthology; ISS sequence or structural similarity

Genes annotated directly (6):
- Bmp8a (bone morphogenetic protein 8a): involved in, ISO
- Mc4r (melanocortin 4 receptor): involved in, IDA PMID:14988515
- Oma1 (OMA1 zinc metallopeptidase): involved in, ISS; IEA; ISO
- Oxct2a (3-oxoacid CoA transferase 2A): involved in, ISO
- Sct (secretin): involved in, ISS; IEA; ISO
- Sctr (secretin receptor): involved in, ISS; ISO

Genes annotated directly: acts upstream of or within, ISO (7):
- Adrb1 (adrenoceptor beta 1)
- Adrb2 (adrenoceptor beta 2)
- Adrb3 (adrenoceptor beta 3)
- Clic5 (CLIC family member 5)
- Gpr39 (G protein-coupled receptor 39)
- Pparg (peroxisome proliferator-activated receptor gamma)
- Trpv1 (transient receptor potential cation channel, subfamily V, member 1)

Genes annotated directly: involved in, IEA; ISO (4):
Appl2, Sorl1, Trpv4, Ucp1

GO term: diet induced thermogenesis
The process that results in increased metabolic rate in tissues of an organism. It is triggered by the detection of dietary excess. This process is achieved via signaling in the sympathetic nervous system.
Identifier: GO:0002024
Parent terms: is a adaptive thermogenesis; part of response to dietary excess
